ZNF423 (zinc finger protein 423)
Homo sapiens, ChEA3 tissue library, urinary

Content: genes co-expressed with the factor in samples of this tissue

Co-expressed genes (300):
NR2F1, COL26A1, TEAD2, CNTFR, UNC5C, WT1, PKDCC, EFS, WASF3, FBN3, CACHD1, ROR2, MEX3A, NFATC4, SMO, SSBP3, BOC, ITGA8, COL9A1, KDM2B, ST8SIA2, NREP, SLIT1, MEIS1, NCAM1,
BMPER, RTL5, NR2F2, AUTS2, CDH20, TTC28, GPR173, EYA1, SYNGAP1, MFAP2, KLHL14, DNMT3A, MDK, ZNF516, DPP10, PLEKHG2, ROBO2, HEPH, CLIP3, GPC3, MEIS2, EFNB3, RCOR2, COL2A1, FOXC2,
TRIL, NEO1, NNAT, PIANP, ITM2C, LYPD1, IL17RD, EMID1, MEST, HOXD10, KCNH2, UNCX, B4GALNT4, DCHS1, DGKK, HOXD11, PLPPR3, ZNF362, SIX2, TSPOAP1, EVL, TGIF2, PCDHB15, UNC5B, HOXC4,
FBXL7, CPXM1, RSPO1, SPSB4, CCDC88C, TMEM100, PCDHGC3, MAGED4B, PTK7, TENM4, DCC, SOBP, BCL9, REC8, BAHCC1, MEOX1, DENND5B, TCF7L1, ECEL1, DLG4, C1QTNF4, IL11RA, SIX5, MARCKSL1, DCHS2,
DPP6, ZNF521, HOXA5, HOXC5, ZMYM3, CRIPTOP7, HOXC10, PAX2, JPH4, AC009336.19, SMARCD3, PCDH15, PRDM11, GDNF, HOXD4, PLEKHG4B, GABBR1, LRP4, GLI1, C20orf96, SELENOV, ARHGAP33, IP6K2, FGD1, PLCG1,
LRRC4B, INPP5F, PRDX3P3, ETV4, HOXC6, SEPTIN6, AFF3, NOVA1, KCNN1, NOL4L, COL13A1, OR51A9P, MATCAP1, PTOV1, DTX3, ALDH1A2, DACH1, SAMD11, BRSK1, ADGRA2, ARGLU1, LRRC30, ZNF300, SALL1, FAM171A2,
SPTB, C1QTNF3, ADAMTS7, ADAMTS10, ZBTB46, SLC32A1, KIF26B, GPX7, MMP23B, NYNRIN, CHRNA7, PLEKHG1, ADGRL1, NTRK2, PCBP4, ATAT1, KAT6B, JUND, COL9A2, KNDC1, SHC2, AMPH, PBX2, ZNF532, DISP3,
RP11-440D17.2, IKZF4, NAB2, RP11-57G22.1, TSC2, RNF144A, HOXD9, HOXB5, HOXA3, NDN, LUC7L, ZNF618, DCAF5, STMN1, DPYSL4, ZCCHC3, BCL7A, CDH11, CHRND, ZSCAN1, TCF12, ELAVL4, CACNB3, RBFOX2, CDH24,
ARHGEF40, GLI2, PIP4K2B, PATZ1, EBF4, ANO8, SHD, FGFR2, FZD7, AKAP8L, LMX1B, CROCC, CRACD, SRF, MSI1, RNF44, TRABD2B, ATN1, RP11-524C21.1, NPIPA1, ZNF135, PABPN1, PCDHGA2, ETV1, PCDH18,
ZNF251, CDO1, GAS1, PRRT2, ELFN1, MVB12B, ZMAT4, CNTN5, CHRNA1, WDR86, C1QTNF7, BMP7, TRIM45, STOX2, FAIM2, EHMT2, RCBTB2, ZNF827, NAALAD2, SCUBE3, LRFN5, MEX3B, IGDCC3, TIA1, COL11A2,
SLC22A17, HMCN1, CPAMD8, IFT140, DBN1, TMEM132D, FBLN7, ADAMTS15, TRPM5, ZBTB5, SETBP1, OBP2A, SBK1, DDAH2, GLT1D1, SMAD9, PACS2, ADGRG2, PURG, MAP2, MMP23A, TMEM98, PTMS, VANGL2, BMF,
MAGEL2, TTC24, HOXA2, RP11-1212A22.4, GRIK5, USP42, CRTC1, GIGYF1, SEMA4C, SEMA6C, LZTS1, UBE2E3, EMILIN3, YPEL1, CUX2, CCDC74B, ATXN7L2, MAGED2, ID4, DOC2B, NPAS4, UNK, MMP26, PRSS50, KCNE5
